Compound: sivelestat sodium hydrate
Species: Homo sapiens
Database: DSigDB
Evidence: PubChem bioassay activity

Targets (2):
- AR (androgen receptor): Potency 1.3333 uM; Ratio Potency (uM) 5.35378 uM; Potency 6.007 uM
- AHR (aryl hydrocarbon receptor): Potency 11.8832 uM; AhR Potency (uM) 11.8832 uM
